# spondyloperipheral dysplasia

Organism: Xenopus tropicalis
Source: Alliance of Genome Resources disease annotations
Evidence codes: IEA electronic annotation

An osteochondrodysplasia characterized by platyspondyly, brachydactyly type E changes, bilateral short ulnae, and mild short stature that has material basis in heterozygous mutation in the COL2A1 gene on chromosome 12q13.11.

Associated genes (1):
- col2a1 (collagen, type II, alpha 1): implicated via orthology, IEA based on COL2A1 (Hsa)

Identifier: DOID:0112195
Synonyms: familial spondyloepiphyseal dysplasia; spondyloperipheral dysplasia, short ulna; spondyloperipheral dysplasia-short ulna syndrome; spondyloperipheral dysplasia with short ulna
Parent terms: is a autosomal dominant disease; is a osteochondrodysplasia
